Organism: Mus musculus
Source: Gene Ontology annotations
Aspect: biological process
Evidence codes: IEA electronic annotation; ISO sequence orthology; ISS sequence or structural similarity

Genes annotated directly (2):
- Myc (Myc proto-oncogene, bHLH transcription factor): involved in, ISO
- Slc5a8 (solute carrier family 5 (iodide transporter), member 8): involved in, ISS; IEA; ISO

Further genes annotated to more specific terms (7):
- Slc16a1 (solute carrier family 16 (monocarboxylic acid transporters), member 1)
- Mpc1l
- Slc16a11 (solute carrier family 16 (monocarboxylic acid transporters), member 11)
- Slc16a3 (solute carrier family 16 (monocarboxylic acid transporters), member 3)
- Slc16a7 (solute carrier family 16 (monocarboxylic acid transporters), member 7)
- Mpc1
- Mpc2

GO term: pyruvate transport
The directed movement of pyruvate into, out of or within a cell, or between cells, by means of some agent such as a transporter or pore.
Identifier: GO:0006848
Parent terms: is a monocarboxylic acid transport
Child terms with annotated genes: pyruvate transmembrane transport (7)
